# Non-ST elevation (NSTEMI) myocardial infarction

Organism: Homo sapiens
Source: DisGeNET, all sources
Class: Disease or Syndrome

Score below 0.1, mostly text-mined (17):
- IL6 (interleukin 6)
- AVP (arginine vasopressin)
- CAD (carbamoyl-phosphate synthetase 2, aspartate transcarbamylase, and dihydroorotase)
- CRP (C-reactive protein)
- CTSD (cathepsin D)
- ITGA2B (integrin subunit alpha 2b)
- LCN2 (lipocalin 2)
- SULT1E1 (sulfotransferase family 1E member 1)
- TBX1 (T-box transcription factor 1)
- TNNI3 (troponin I3, cardiac type)
- PLA2G15 (phospholipase A2 group XV)
- ACSS2 (acyl-CoA synthetase short chain family member 2)
- BTNL2 (butyrophilin like 2)
- P2RY12 (purinergic receptor P2Y12)
- ACCS (1-aminocyclopropane-1-carboxylate synthase homolog (inactive))
- PCSK9 (proprotein convertase subtilisin/kexin type 9)
- ENHO (energy homeostasis associated)

UMLS: C1561921
